Organism: Escherichia coli K-12
Source: Gene Ontology annotations
Aspect: molecular function
Evidence codes: IBA biological aspect of ancestor; IDA direct assay; IEA electronic annotation

Genes annotated directly (3):
- alr: enables, IDA PMID:18434499; IEA; IBA
- dadX: enables, IDA PMID:1527514; IEA; IBA
- metC: enables, IDA PMID:29592871

GO term: alanine racemase activity
Catalysis of the reaction: L-alanine = D-alanine.
Identifier: GO:0008784
Parent terms: is a amino-acid racemase activity
